Pseudorabies
Homo sapiens, miEAA, MNDR precursor

microRNAs (16):
hsa-let-7g, hsa-mir-106a, hsa-mir-1225, hsa-mir-1238, hsa-mir-1249, hsa-mir-18a, hsa-mir-19a, hsa-mir-20a, hsa-mir-20b, hsa-mir-21, hsa-mir-27a, hsa-mir-296, hsa-mir-30a, hsa-mir-494, hsa-mir-675, hsa-mir-92b
